# Hoxb13 (homeobox B13)

Organism: Mus musculus
Source: TransmiR v3, ChIP-seq

Level 1: binding at a predicted promoter (4):
mmu-mir-6236, mmu-mir-7673, mmu-mir-101c, mmu-mir-497b

Level 2: binding at a promoter supported by high-throughput data (19):
mmu-mir-188, mmu-mir-6399, mmu-mir-6975, mmu-mir-6911, mmu-mir-8094, mmu-mir-7652, mmu-mir-301a, mmu-mir-362, mmu-mir-3960, mmu-mir-501, mmu-mir-7079, mmu-mir-3069, mmu-mir-7042, mmu-mir-500, mmu-mir-7073, mmu-mir-532, mmu-mir-2861, mmu-mir-3572, mmu-mir-486b
